# Diabetic Asymmetric Polyneuropathy

Organism: Homo sapiens
Source: Enrichr library DisGeNET
Set type: genes associated with a disease
Resource: https://www.disgenet.org

Genes (14):
- CASP3 (caspase 3)
- CAT (catalase)
- CHRM2 (cholinergic receptor muscarinic 2)
- GRM5 (glutamate metabotropic receptor 5)
- HGF (hepatocyte growth factor)
- INSR (insulin receptor)
- LEPR (leptin receptor)
- MME (membrane metalloendopeptidase)
- MMP2 (matrix metallopeptidase 2)
- MMP9 (matrix metallopeptidase 9)
- NTF3 (neurotrophin 3)
- SGK1 (serum/glucocorticoid regulated kinase 1)
- TGFB1 (transforming growth factor beta 1)
- TLR4 (toll like receptor 4)
